Acute recurrent pancreatitis
Homo sapiens, DisGeNET, all sources

UMLS: C0267937
Class: Disease or Syndrome

Score 0.3 or more (4):
CFTR, SPINK1, PRSS1, CTRC

Score below 0.1, mostly text-mined (14):
LPL, CAPG, AP2S1, EPHB2, ERBB2, GCH1, CD46, MAPK1, CCL2, SLC5A2, AIP, CELA3B, TIGAR, GPIHBP1
